Relations of Homo sapiens FAM199X in curated interaction databases, through Pathway Commons

FAM199X interacts with AP2M1 (BioGRID) [PMID 26186194]; C21orf58 (BioGRID) [PMID 33961781]; CEP128 (IntAct/BioGRID) [PMID 26638075]; CSNK1D (IntAct/BioGRID) [PMID 28514442, 32707033, 33961781]; CSNK1E (IntAct/BioGRID) [PMID 23455922, 28514442, 32707033, 33961781]; DCLRE1B (IntAct/BioGRID) [PMID 24981860]; ELAVL1 (BioGRID) [PMID 19322201]; ERMAP (IntAct/BioGRID) [PMID 28514442, 33961781]; GOLGA8G (BioGRID) [PMID 33961781]; KCNE3 (BioGRID) [PMID 33961781]; MBIP (IntAct/BioGRID) [PMID 26186194, 28514442, 33961781]; NUP43 (BioGRID) [PMID 37689310]; OCIAD2 (IntAct/BioGRID) [PMID 30021884]; OGT (BioGRID) [PMID 32994395]; PDPK1 (IntAct/BioGRID) [PMID 26186194, 28514442]; RECQL4 (BioGRID) [PMID 29229926]; RPL37A (IntAct/BioGRID) [PMID 28514442, 33961781]; TRIM31 (BioGRID) [PMID 34650049]; WDR5 (IntAct/BioGRID) [PMID 26186194, 27705803, 28514442, 32296183, 33961781].